Disease: Seckel syndrome 5
Species: Xenopus laevis
Database: Alliance of Genome Resources disease annotations
Description: A Seckel syndrome that has material basis in homozygous or compound heterozygous mutation in the CEP152 gene on chromosome 15q21.
Identifier: DOID:0070012
Synonyms: SCKL5
Parent terms: is a Seckel syndrome
Evidence codes: IEA electronic annotation

Associated genes (2):
- cep152.S (centrosomal protein 152kDa S homeolog): implicated via orthology, IEA based on CEP152 (Hsa)
- cep152.L (centrosomal protein 152kDa L homeolog): implicated via orthology, IEA based on CEP152 (Hsa)
